organic acid binding
Rattus norvegicus, Gene Ontology annotations

Binding to an organic acid, any acidic compound containing carbon in covalent linkage.

Identifier: GO:0043177
Parent terms: is a small molecule binding
Child terms with annotated genes: carboxylic acid binding (220); alkanesulfonate binding (2); suramin binding (2)
Aspect: molecular function
Evidence codes: IDA direct assay; IPI physical interaction

Genes annotated directly (2):
- Hba-a3 (hemoglobin alpha, adult chain 3): enables, IPI with methylarsonous acid PMID:15606151
- Hmgcs1 (3-hydroxy-3-methylglutaryl-CoA synthase 1): enables, IDA PMID:8094614

Further genes annotated to more specific terms (223):
Acaca, Acacb, Acan, Acox1, Acox2, Acox3, Adh5, Adipoq, Agrn, Akr1c1, Akr1c12, Akr1c12l1, Akr1c13, Akr1c14, Akr1c19, Akr1c2, Akr1c3, Alb, Aldh5a1, Alox5ap, Apoc1, Arhgdia, Bcan, C1qbp, C20h6orf15,
Castor1, Cd22, Cd33, Cd36, Cd36l1, Cd44, Cemip, Cep104, Col11a1, Cps1, Crabp1, Crabp2, Cyp26a1, Cyp26b1, Cyp26c1, Cyp2w1, Cyp4a2, Cyp4a2l1, Cyp4f1, Cyp4f40, Dgat1, Dhfr, Dmbt1, Dmgdh, Egln1,
Egln2, Egln3, Epdr1, Fabp1, Fabp12, Fabp2, Fabp3, Fabp4, Fabp5, Fabp6, Fabp7, Fabp9, Fcna, Fcnb, Ffar1, Ffar4, Folr1, Folr2, Ftcd, Furin, Gad1, Gad2, Gclc, Gfra2, Gldc,
Glra1, Glra2, Glra3, Glra4, Glrb, Glud1, Gnmt, Got1, Got2, Gpr143, Gpr31, Grhpr, Grik1, Grin1, Grin2a, Grin2b, Grin2c, Grin2d, Grin3a, Grin3b, Grm7, Gss, Gsta1, Gstm2, Gstm7,
Gstp1, Hapln1, Hapln2, Hapln3, Hapln4, Hif1an, Hlcs, Hmbs, Hmgcl, Hmmr, Hnf4a, Hyal2, Id3, Igf2r, Impg1, Impg2, Insr, Itih1, Itih2, L1cam, Layn, Lcn12, LOC130062809, LOC134486712, Lrat,
Lsr, Lyve1, Mag, Mdk, Mthfs, Napepld, Ncan, Nme2, Nod2, Nos2, Nos3, Nr1h4, Nr2f2, Nrtn, Ogfod1, Ogfod2, Ogfod3, P2rx1, P3h1, P3h2, P3h3, P4ha1, P4ha2, P4ha3, P4htm,
Pc, Pck1, Pgd, Phyh, Pitpna, Pla2g1b, Plod1, Plod2, Plod3, Pmp2, Ppard, Pparg, Ppia, Ppial4d, Prr7, Psap, Ptgds, Ptn, Pygl, Rara, Rars1, Rbp1, Rbp2, Rbp7, Rida,
Rtn4r, Rxra, Ryr2, Sardh, Scp2, Sele, Sell, Selp, Serpina5, Sesn1, Sesn2, Sh3glb1, Shmt1, Siglece, Siglecg, Siglech, Siglecl1, Slc19a1, Slc1a1, Slc1a3, Slc38a9, Slc6a6, Slc7a6, Snca, Srr,
Stab1, Stab2, Stard5, Stx3, Susd5, Thnsl2, Tm4sf5, Tmem175, Tnfaip6, Tnfrsf11b, Tulp3, Tyms, Ubr1, Ubr2, Ucp1, Ugt1a1, Ugt1a2, Ugt1a8, Ugt1a9, Uros, Vcan, Vdr, Yars2
